Organism: Rattus norvegicus
Source: Alliance of Genome Resources disease annotations
Evidence codes: IEA electronic annotation; IEP expression pattern

Associated genes (6):
- Akt1 (AKT serine/threonine kinase 1): marker, IEP PMID:18236467
- Atg7 (autophagy related 7): marker, IEP PMID:23055316
- Becn1 (beclin 1): marker, IEP PMID:23055316
- Dars1 (aspartyl-tRNA synthetase 1): implicated via orthology, IEA based on DARS1 (Hsa)
- Foxo4 (forkhead box O4): marker, IEP PMID:18236467
- Nos2 (nitric oxide synthase 2): marker, IEP PMID:21959174

Further genes annotated to more specific terms (124):
Abhd16a, Afg3l1, Afg3l2, Aldh18a1, Als2, Amfr, Ampd2, Ap4b1, Ap4e1, Ap4m1, Ap4s1, Ap5z1, Arl6ip1, Atl1, Atl2, Atl3, Atp13a2, Atp13a3, Atp13a4, Atp13a5, Atp5mc1, Atp5mc1l2, Atp5mc2, Atp5mc2l1, Atp5mc2l2,
Atp5mc3, B4galnt1, Borcs7, Bscl2, C1h19orf12, Capn1, Capn11, Capn12, Capn13, Capn2, Capn3, Capn8, Capn9, Chl1, Cpt1c, Cyp2u1, Cyp7b1, Ddhd1, Ddhd2, Dstyk, Entpd1, Erlin1, Erlin2, Fa2h, Fars2,
Ficd, Gba2, Gjc2, Hpdl, Hspd1, Hspd1l1, Iba57, Kif1a, Kif1b, Kif1c, Kif20a, Kif5a, Kif5b, Klc2, Kpna3, L1cam, L2hgdh, Mag, Mars1, Mars2, Mtrfr, Mx1, Nfasc, Nfu1, Nipa1,
Nipa2, Nipal1, Nipal4, Nrcam, Nt5c2, Opa3, Pcyt2, Pi4ka, Plp1, Pnpla6, Pnpla7, Psmc4, Reep1, Reep2, Reep3, Reep4, Reep5, Reep6, Rnf170, Rtn1, Rtn2, Rtn3, Rtn4, Sec23ip, Selenoi,
Slc1a4, Slc33a1, Snapc4, Sod1, Spart, Spast, Spg11, Spg21, Spg7, Sptan1, Sptssa, Tbcb, Tecpr2, Tfg, Tmem63c, Tomm70, Trpm3, Trpm7, Ubap1, Uchl1, Vamp1, Vps37a, Washc5, Zfyve26

Disease: paraplegia
Severe or complete loss of motor function in the lower extremities and lower portions of the trunk. This condition is most often associated with SPINAL CORD DISEASES, although BRAIN DISEASES; PERIPHERAL NERVOUS SYSTEM DISEASES; NEUROMUSCULAR DISEASES; and MUSCULAR DISEASES may also cause bilateral leg weakness.
Identifier: DOID:607
Synonyms: ataxic paraplegia; Cerebral Paraplegia; Flaccid Paraplegia; lower paraplegia; Paralysis, Legs; Paralysis, Lower Extremities
Parent terms: is a central nervous system disease; is a Paralysis
Child terms with annotated genes: SPOAN syndrome (1); hereditary spastic paraplegia (123)
